Organism: Schizosaccharomyces pombe
Source: Gene Ontology annotations
Aspect: molecular function
Evidence codes: IBA biological aspect of ancestor; IEA electronic annotation; IMP mutant phenotype

Genes annotated directly (1):
- plh1 (phospholipid--diacylglycerol acyltransferase Plh1): enables, IMP PMID:12963726; IEA; IBA

GO term: phospholipid:diacylglycerol acyltransferase activity
Catalysis of the reaction: a glycerophospholipid + a 1,2-diacyl-sn-glycerol = a monoacylglycerophospholipid + a triacyl-sn-glycerol.
Identifier: GO:0046027
Parent terms: is a acyltransferase activity, transferring groups other than amino-acyl groups
